# proteosome-associated autoinflammatory syndrome 4

Organism: Homo sapiens
Source: Alliance of Genome Resources disease annotations
Evidence codes: IAGP association of genotype and phenotype

A proteasome-associated autoinflammatory syndrome that is characterized by onset of panniculitis and erythematous skin lesions in early infancy with variable features of lymphadenopathy, myositis, delayed motor and speech development and autoimmune features and that has material basis in compound heterozygous mutation in the PSMG2 gene on chromosome 18p11.

Associated genes (1):
- PSMG2 (proteasome assembly chaperone 2): implicated, IAGP

Identifier: DOID:0060915
Synonyms: PRAAS4; PROTEASOME-ASSOCIATED AUTOINFLAMMATORY SYNDROME 4; PSMG2-RELATED CONDITION
Parent terms: is a autosomal recessive disease; is a proteasome-associated autoinflammatory syndrome
